Set: abnormal social behavior
Species: Homo sapiens
Database: Harmonizome dataset HPO Gene-Disease Associations
Description: An abnormality of actions or reactions of a person taking place during interactions with others. (Human Phenotype Ontology, HP_0012433)
Link: http://compbio.charite.de/hpoweb/showterm?id=HP:0012433
Set type: phenotype
Association: gene-phenotype associations by mapping disease genes to disease phenotypes
Measurement: association by data aggregation

Genes (23):
ACOX1, ADSL, ARFGEF2, CDKL5, CLP1, CNTNAP2, DEAF1, FMR1, FOXG1, GFM1, KCNT1, MECP2, MED12, MEF2C, NALCN, NEXMIF, NLGN4X, SHANK3, SLC25A1, SLC25A12, SLC6A8, ST3GAL3, TWNK
